mannose transmembrane transport
Escherichia coli K-12, Gene Ontology annotations

The process in which mannose is transported across a lipid bilayer, from one side of a membrane to the other. Mannose is the aldohexose manno-hexose, the C-2 epimer of glucose. The D-(+)-form is widely distributed in mannans and hemicelluloses and is of major importance in the core oligosaccharide of N-linked oligosaccharides of glycoproteins.

Identifier: GO:0015761
Parent terms: is a hexose transmembrane transport
Aspect: biological process
Evidence codes: IDA direct assay; IEA electronic annotation; NAS non-traceable author statement

Genes annotated directly (4):
- manZ (mannose-specific PTS enzyme IID component): acts upstream of or within, IDA PMID:5545083 | involved in, NAS PMID:2951378
- manY (mannose-specific PTS enzyme IIC component): acts upstream of or within, IDA PMID:5545083 | involved in, NAS PMID:2951378
- agaD (cryptic galactosamine-specific PTS enzyme IID component): involved in, IEA
- manX (mannose-specific PTS enzyme IIAB component): acts upstream of or within, IDA PMID:5545083 | involved in, NAS PMID:2951378

Complexes and other annotated entities (1):
- D-mannose-specific enzyme II complex: involved in, NAS PMID:2951378
